Organism: Gallus gallus
Source: Gene Ontology annotations
Aspect: molecular function
Evidence codes: IEA electronic annotation

Genes annotated directly (3):
- CACNA1C (calcium voltage-gated channel subunit alpha1 C): enables, IEA
- CACNA1D (calcium voltage-gated channel subunit alpha1 D): enables, IEA
- CACNB2 (calcium voltage-gated channel auxiliary subunit beta 2): contributes to, IEA

Further genes annotated to more specific terms (1):
- CACNA2D1 (calcium voltage-gated channel auxiliary subunit alpha2delta 1)

GO term: voltage-gated calcium channel activity involved in cardiac muscle cell action potential
Enables the transmembrane transfer of a calcium ion by a voltage-gated channel across the plasma membrane of a cardiac muscle cell that contributes to the depolarization phase of an action potential. A voltage-gated channel is a channel whose open state is dependent on the voltage across the membrane in which it is embedded.
Identifier: GO:0086007
Parent terms: is a voltage-gated calcium channel activity
Child terms with annotated genes: voltage-gated calcium channel activity involved in AV node cell action potential (2); voltage-gated calcium channel activity involved in bundle of His cell action potential (1); voltage-gated calcium channel activity involved SA node cell action potential (1)
